Organism: Homo sapiens
Source: MSigDB 2026.2.Hs, Human Phenotype Ontology

Members (11):
- STK11 (serine/threonine kinase 11)
- INSR (insulin receptor)
- MID1 (midline 1)
- FSHR (follicle stimulating hormone receptor)
- CYB5A (cytochrome b5 type A)
- PTEN (phosphatase and tensin homolog)
- AKT1 (AKT serine/threonine kinase 1)
- POR (cytochrome p450 oxidoreductase)
- CYP19A1 (cytochrome P450 family 19 subfamily A member 1)
- CYP17A1 (cytochrome P450 family 17 subfamily A member 1)
- ESR1 (estrogen receptor 1)

Gene set: HP_ENLARGED_OVARIES
Enlarged ovaries
Exact source: HP:0100879
